Organism: Caenorhabditis elegans
Source: Alliance of Genome Resources disease annotations
Evidence codes: IEA electronic annotation

Associated genes (1):
- egl-15 (Myoblast growth factor receptor egl-15;receptor protein-tyrosine kinase): implicated via orthology, IEA based on FGFR2 (Hsa)

Disease: bent bone dysplasia syndrome 1
A bone remodeling disease characterized by poor mineralization of the calvarium, craniosynostosis, dysmorphic facial features, prenatal teeth, hypoplastic pubis and clavicles, osteopenia, and bent long bones that has material basis in heterozygous mutation in the FGFR2 gene on chromosome 10q26.
Identifier: DOID:0060992
Synonyms: BBDS1; FGFR2-related bent bone dysplasia; perinatal lethal bent bone dysplasia
Parent terms: is a autosomal dominant disease; is a Bent Bone Dysplasia Syndrome
